Organism: Rattus norvegicus
Source: Gene Ontology annotations
Aspect: molecular function
Evidence codes: EXP inferred from experiment; IBA biological aspect of ancestor; IDA direct assay; IEA electronic annotation; IMP mutant phenotype; ISO sequence orthology; ISS sequence or structural similarity; TAS traceable author statement

Genes annotated directly (29):
- Extl1 (exostosin-like glycosyltransferase 1): enables, IBA
- Ugt2a3: enables, IEA; IBA; ISO
- Ugt1a7c: enables, IDA PMID:8999837; IEA; ISS
- Ugt2b1: enables, IDA PMID:16006569; IDA PMID:18719240; IMP PMID:3084479; IEA; 2 more
- Ugt2b34: enables, IEA
- Csgalnact1 (chondroitin sulfate N-acetylgalactosaminyltransferase 1): enables, ISO
- Ugt1a3 (UDP glycosyltransferase 1 family, polypeptide A3): enables, IEA; ISS; ISO
- Ugt2b37 (UDP-glucuronosyltransferase 2 family, member 37): enables, IDA PMID:1692835; IEA; IBA
- Ugt3a1 (UDP glycosyltransferase family 3 member A1): enables, IBA; ISO
- Ext2 (exostosin glycosyltransferase 2): enables, IEA; ISO
- Ugt1a8: enables, IDA PMID:15502008; ISS; ISO
- Large1 (LARGE xylosyl- and glucuronyltransferase 1): enables, IBA; IEA; ISO
- Ugt1a5: enables, IEA; ISS; ISO
- Ugt2b34l1: enables, IEA; IBA; ISO
- Ugt1a9: enables, ISO
- LOC134478834 (UDP-glucuronosyltransferase 2B2): enables, IEA
- Ugt2b15: enables, EXP PMID:1692835; EXP PMID:18719240; IDA PMID:3110162; IEA; 1 more
- Ugt1a2: enables, IEA; ISO
- B3gat3 (beta-1,3-glucuronyltransferase 3): enables, ISO
- Ugt2a1: enables, TAS PMID:1900353; IEA; ISS; IBA; 1 more
- ENSRNOG00000065137: enables, IEA
- Ugt1a6a: enables, IEA; ISS; ISO
- Ugt2b35: enables, EXP PMID:7574722; IEA; IBA
- Large2 (LARGE xylosyl- and glucuronyltransferase 2): enables, ISS; IBA; IEA; ISO
- Ugt2b (UDP glycosyltransferase 2 family, polypeptide B): enables, IDA PMID:2429951; IEA; IBA
- B4gat1 (beta-1,4-glucuronyltransferase 1): enables, IEA; IBA; ISO
- Ext1 (exostosin glycosyltransferase 1): enables, IBA
- Ugt2b7: enables, IEA; ISS; IBA; ISO
- Ugt1a1: enables, IDA PMID:11829457; IEA; ISS; ISO

Shown not to apply (2):
- Ugt1a8 : enables, ISO
- Ugt1a9 : enables, ISO

Further genes annotated to more specific terms (6):
Chsy1, B3gat1, Chsy3, Chpf2, Chpf, B3gat2

GO term: glucuronosyltransferase activity
Catalysis of the reaction: glucuronate acceptor + UDP-alpha-D-glucuronate = acceptor beta-D-glucuronoside + H+ + UDP.
Identifier: GO:0015020
Parent terms: is a UDP-glycosyltransferase activity; is a hexosyltransferase activity
Child terms with annotated genes: galactosylgalactosylxylosylprotein 3-beta-glucuronosyltransferase activity (3); N-acetylglucosaminyl-proteoglycan 4-beta-glucuronosyltransferase activity (2); N-acetylgalactosaminyl-proteoglycan 3-beta-glucuronosyltransferase activity (4)
